inositol-1,3,4,5,6-pentakisphosphate kinase activity
Bos taurus, Gene Ontology annotations

Catalysis of the reaction: ATP + 1D-myo-inositol 1,3,4,5,6-pentakisphosphate = ADP + diphospho-1D-myo-inositol tetrakisphosphate. The isomeric configuration of diphospho-1D-myo-inositol tetrakisphosphate is unknown.

Identifier: GO:0000827
Parent terms: is a phosphotransferase activity, phosphate group as acceptor; is a inositol phosphate kinase activity
Aspect: molecular function
Evidence codes: ISS sequence or structural similarity

Genes annotated directly (1):
- PPIP5K1 (diphosphoinositol pentakisphosphate kinase 1): enables, ISS
